Organism: Mus musculus
Source: Gene Ontology annotations
Aspect: cellular component
Evidence codes: IBA biological aspect of ancestor; IDA direct assay; IEA electronic annotation; ISO sequence orthology; ISS sequence or structural similarity; NAS non-traceable author statement

Genes annotated directly (12):
- Cd247 (CD247 antigen): part of, ISO
- Cd3d (CD3 antigen, delta polypeptide): part of, NAS PMID:12215456; ISO; IEA
- Apbb1ip (amyloid beta precursor protein binding family B member 1 interacting protein): part of, IDA PMID:17403904
- Zap70 (zeta-chain (TCR) associated protein kinase): part of, IEA; ISO PMID:8176201
- Cd3e (CD3 antigen, epsilon polypeptide): part of, ISO; IEA
- Skap1 (src family associated phosphoprotein 1): part of, IDA PMID:17403904
- Alcam: colocalizes with, ISS; IEA; ISO
- Trat1: part of, IBA; IEA; ISO PMID:11390434
- Ceacam1: colocalizes with, ISS; ISO
- Ceacam2: colocalizes with, ISO
- Syk (spleen tyrosine kinase): part of, ISO; IEA
- Cd6 (CD6 antigen): colocalizes with, ISS; IEA; ISO

Further genes annotated to more specific terms (8):
Cd3g, Igkc, Ptpn6, Tcra, Trav18, Trbc1, Trbc2, Trbv19

GO term: T cell receptor complex
A protein complex that contains a disulfide-linked heterodimer of T cell receptor (TCR) chains, which are members of the immunoglobulin superfamily, and mediates antigen recognition, ultimately resulting in T cell activation. The TCR heterodimer is associated with the CD3 complex, which consists of the nonpolymorphic polypeptides gamma, delta, epsilon, zeta, and, in some cases, eta (an RNA splice variant of zeta) or Fc epsilon chains.
Identifier: GO:0042101
Synonyms: T lymphocyte receptor complex; T-cell receptor complex; T-lymphocyte receptor complex; TCR complex
Parent terms: is a plasma membrane signaling receptor complex
Child terms with annotated genes: alpha-beta T cell receptor complex (11)
